PMC7513516 F1
Homo sapiens, Enrichr library PFOCR Pathways 2023

Study: PMC7513516
Set type: genes read from a pathway figure of a published paper
Resource: https://pfocr.wikipathways.org/

Genes (18):
HGF, STAT3, SOCS1, HIF1A, PIAS3, ME2, CD86, TWIST1, MCL1, TNF, JAK2, MYC, MMP2, CXCL10, CD80, ACE, SRC, MMP9
